Organism: Homo sapiens
Source: ChEA3 tissue library, brain
Content: genes co-expressed with the factor in samples of this tissue

Co-expressed genes (300):
TRIM77, AC002543.2, MKLN1, SPATA31D1, PRR14L, RP11-986E7.2, RP11-757G14.3, RPLP0P7, MARK2P11, ZNF491, TUT4, AC002056.3, FOXD4L4, RP11-395L14.17, PABPC1P1, GOLGA6B, RPL23AP66, RP11-333E13.2, LINC02210, HLA-DPB2, NUP214, ATP5PFP1, YWHAEP7, APOM, MMAA,
ATP6V1G1P7, OR7A5, ACTG1P19, CEP95, RP11-569A2.2, USP9YP21, USP26, SLCO4C1, POLE3, OSTCP6, ULK4P3, RP11-521C10.1, PSMG4, TNKS2, FZD3, CCDC83, JMJD6, SPEF2, PRDM7, RP11-61L23.2, POTEH, MUC12, LCMT1, DNAJB7, RAB28P5,
WDR6, CCT5P1, ADH7, ATM, ZNF300, SPDYE21, RPS3AP6, VRK3, AL353662.1, DDX47, RAB14, FAM124A, PPIL3, CRYZL1, ATP5PBP5, SH2D1A, DBF4B, ULK4P1, APPL2, SLC51B, CLEC2B, SOCS2, MYO7A, PLBD1, ODAD1,
CTD-2063L20.1, ERHP1, RP11-1223D19.1, CHP2, PPIAP6, WBP11P1, INO80D, ADAM33, RP11-368M16.3, CAAP1, MAK, FCRL1, FOXA1, HAX1, SLC5A1, ST8SIA6, PNPLA1, MED11, RPL23AP83, GABPB2, LYRM9, LRP6, BUD23, IGDCC4, AC002075.4,
CYSLTR2, TBPL2, SPDYE2, YTHDF2P1, COLGALT2, SEPHS1P1, CHRFAM7A, GRK7, TIMCC, TEX35, NKAIN3, RGL2, NDUFV2, DAP3, RP11-111M22.2, LCK, PCDHB6, PAFAH2, SPDYE1, RP11-693N9.2, RP11-421N8.1, TMEM68, RP11-111F16.2, LINC01347, SRSF10,
PRAMEF1, BRCC3, OTUD6A, RP11-484L7.2, OSBPL10, LRRC37A14P, RP11-115A14.1, MTATP8P1, KCTD5, RP11-260N14.1, AC013429.5, TAF1L, PDRG1, RP11-730G20.2, ASZ1, AADACL3, IFNAR2, GBP3, CH17-258A22.4, ZBP1, UGT1A7, RECQL5, SLC6A20, CTC-359D24.3, MUSTN1,
FIGN, CCL16, CLCN3P1, GSTA4, CD300LD, SPDYE5, ADGRE4P, IGSF6, C14orf39, RP11-646I6.3, MKKS, ARGFX, NEURL3, A2ML1, MOV10L1, CTC-559E9.6, TEX11, GTF2H2B, RP11-483K5.2, DRC12, FYB2, KLC4, PGA3, BID, RP11-507M3.1,
CLEC11A, CCDC62, BORCS7, LMNTD1, ZDHHC15, MDM4, CHRNA5, SMIM14, PLA2G7, UGT2B4, ZNF812P, TNFRSF10A, STX4, XRRA1, GOSR1, LILRB2, MYOM1, C9orf152, RPL7P6, ROR2, POTEC, SLC67A1, AC004076.7, TMEM60, BBS12,
TRRAP, SLC23A3, SYDE2, ABL2, TLR5, WDR33, ICAM4, AC008522.1, AMD1P4, SEPTIN7P9, HMGB1P20, CTD-2206N4.4, AL513523.1, AL513523.2, SSC5D, HSP90AB7P, VNN1, PAXIP1, RAB6D, EIF3FP3, GLRA1, CTCFL, MAGIX, ESD, DOCK8,
CTB-159G17.3, TM4SF20, SIGLEC14, BEST2, RP11-144L1.8, CD180, FRG1DP, NXNL2, AC009967.3, SLC22A9, RP11-288H12.3, EEF1A1P28, ACKR2, BPHL, CTD-2311M21.2, DMBT1L1, AC009060.2, DELEC1, TBX6, MOGAT3, KLK7, TEP1, TTLL9, CTC-543D15.1, FGGY,
KLRK1, HNRNPCP4, GAB3, TBC1D27P, SETBP1, RPL3P10, RP11-353H3.1, CLDN18, PARGP1, SDR42E1, GALR1, RP11-548H18.2, PABPC1P11, SIM2, RPL3P5, HDIP1, RGPD5, SETDB1, POU5F2, AC005086.2, CYP2B7P, TPI1P2, SPDYE16, FLG2, NCR3LG1,
SLC9A7P1, PIGR, NME9, SULT1C2, ADAP2, LIMS3, HSPBAP1, RP11-460N11.2, CCDC159, NAALAD2, SYN3, SAA3P, CCDC38, RPL12P14, ZNF195, HEMK1, RIPPLY3, DMBX1, TXLNB, AL354828.1, SFTPB, SCARF1, LRRC8E, TRAPPC3L, FAM169BP

Transcription factor: ZNF227 (zinc finger protein 227)
